Organism: Saccharomyces cerevisiae
Source: TFLink, small-scale evidence

Targets (1):
- PDR5 (ATP-binding cassette multidrug transporter PDR5): northern blot [Yeastract]; PMID 24170807, 11943786

Transcription factor: RDS1 (Rds1p)
